# Orbital lymphangioma

Organism: Homo sapiens
Source: Enrichr library Rare Diseases AutoRIF Gene Lists
Set type: genes associated with a disease
Resource: https://amp.pharm.mssm.edu/geneshot/

Genes (16):
ABO, ADA, AMT, CD34, COIL, EGFR, F2, KIT, MCC, MTOR, PDGFRB, PDPN, POLE, SMS, STS, TSC1
